GO term: endothelial cell apoptotic process
Species: Rattus norvegicus
Database: Gene Ontology annotations
Description: Any apoptotic process in an endothelial cell. An endothelial cell comprises the outermost layer or lining of anatomical structures and can be squamous or cuboidal.
Identifier: GO:0072577
Synonyms: apoptosis of endothelial cells; endothelial cell programmed cell death by apoptosis; killing of endothelial cells; programmed cell death of endothelial cells by apoptosis; programmed cell death, endothelial cells
Parent terms: is a apoptotic process
Aspect: biological process
Evidence codes: IEP expression pattern; ISO sequence orthology

Genes annotated directly (8):
- Abcc1 (ATP binding cassette subfamily C member 1): acts upstream of or within, ISO
- Abcg2 (ATP binding cassette subfamily G member 2): acts upstream of or within, ISO
- Bmpr2 (bone morphogenetic protein receptor type 2): involved in, ISO
- Col4a3 (collagen type IV alpha 3 chain): acts upstream of or within positive effect, ISO
- Fgf21 (fibroblast growth factor 21): involved in, IEP PMID:22166524
- Hipk1 (homeodomain interacting protein kinase 1): involved in, ISO
- Map3k5 (mitogen-activated protein kinase kinase kinase 5): involved in, IEP PMID:17932313
- Tnf (tumor necrosis factor): involved in, ISO
